GO term: septin ring disassembly
Species: Aspergillus nidulans FGSC A4
Database: Gene Ontology annotations
Description: The controlled breakdown of a septin ring.
Identifier: GO:0031107
Parent terms: is a septin ring organization; is a organelle disassembly
Aspect: biological process
Evidence codes: IEA electronic annotation

Genes annotated directly (1):
- ANIA_09467 (protein phosphatase 2A regulatory subunit RTS1): involved in, IEA
